Organism: Homo sapiens
Source: CellMarker 2.0
Tissue: Skin
Condition: normal

Marker genes (17):
- THY1 (Thy-1 cell surface antigen): reported as CD90; review (PMID 35235792)
- LRIG1 (leucine rich repeats and immunoglobulin like domains 1): experiment (PMID 35304249)
- PLET1 (placenta expressed transcript 1): experiment (PMID 35304249)
- PROCR (protein C receptor): review (PMID 35320720)
- GLI1 (GLI family zinc finger 1): experiment (PMID 35304249)
- ITGA6 (integrin subunit alpha 6): reported as CD49f; experiment (PMID 30684548)
- LGR6 (leucine rich repeat containing G protein-coupled receptor 6): experiment (PMID 32775619, 35304249)
- NFATC1 (nuclear factor of activated T cells 1): experiment (PMID 32494013)
- ITGB1 (integrin subunit beta 1): reported as CD29; experiment (PMID 30684548)
- CD44 (CD44 molecule (IN blood group)): experiment (PMID 30684548)
- KRT15 (keratin 15): experiment (PMID 32494013)
- LGR5 (leucine rich repeat containing G protein-coupled receptor 5): experiment (PMID 35304249)
- RPE65 (retinoid isomerohydrolase RPE65): reported as p63; experiment (PMID 30684548)
- PHLDA1 (pleckstrin homology like domain family A member 1): experiment (PMID 32035984)
- CD34 (CD34 molecule): experiment (PMID 35003119)
- LHX2 (LIM homeobox 2): experiment (PMID 32494013)
- PRDM1 (PR/SET domain 1): reported as BLIMP1; experiment (PMID 35304249)

Cell type: Stem cell, Skin
Cell Ontology: CL:0000034
Papers: Single-cell transcriptome analysis of human skin identifies novel fibroblast subpopulation and enrichment of immune subsets in atopic dermatitis. The Journal of allergy and clinical immunology 2020 (PMID 32035984) | IL-17 and IL-22 Promote Keratinocyte Stemness in the Germinative Compartment in Psoriasis. The Journal of investigative dermatology 2019 (PMID 30684548) | Hair-bearing human skin generated entirely from pluripotent stem cells. Nature 2020 (PMID 32494013) | LGR6 Promotes Tumor Proliferation and Metastasis through Wnt/β-Catenin Signaling in Triple-Negative Breast Cancer. Molecular therapy oncolytics 2020 (PMID 32775619) | Rubella Virus Infected Macrophages and Neutrophils Define Patterns of Granulomatous Inflammation in Inborn and Acquired Errors of Immunity. Frontiers in immunology 2022 (PMID 35003119) | Characterization of a melanocyte progenitor population in human interfollicular epidermis. Cell reports 2022 (PMID 35235792) | Interrogation of RDEB Epidermal Allografts after BMT Reveals Coexpression of Collagen VII and Keratin 16 with Proinflammatory Immune Cells and Fibroblasts. The Journal of investigative dermatology 2022 (PMID 35304249) | Procr functions as a signaling receptor and is essential for the maintenance and self-renewal of mammary stem cells. Cell reports 2022 (PMID 35320720)
